Organism: Homo sapiens
Source: Harmonizome dataset HMDB Metabolites of Enzymes
Set type: metabolite
Association: protein-metabolite associations by manual literature curation
Measurement: association by literature curation

Genes (34):
- LIPA (lipase A, lysosomal acid type)
- APOA1 (apolipoprotein A1)
- PNPLA3 (patatin like domain 3, 1-acylglycerol-3-phosphate O-acyltransferase)
- LIPE (lipase E, hormone sensitive type)
- PNLIP (pancreatic lipase)
- MOGAT1 (monoacylglycerol O-acyltransferase 1)
- DGAT2 (diacylglycerol O-acyltransferase 2)
- CD36 (CD36 molecule (CD36 blood group))
- PNLIPRP2 (pancreatic lipase related protein 2 (gene/pseudogene))
- LIPF (lipase F, gastric type)
- APOC3 (apolipoprotein C3)
- CEL (carboxyl ester lipase)
- CPT1B (carnitine palmitoyltransferase 1B)
- MOGAT3 (monoacylglycerol O-acyltransferase 3)
- CPT1A (carnitine palmitoyltransferase 1A)
- APOB (apolipoprotein B)
- MTTP (microsomal triglyceride transfer protein)
- PNPLA4 (patatin like domain 4, phospholipase and triacylglycerol lipase)
- P4HB (prolyl 4-hydroxylase subunit beta)
- MOGAT2 (monoacylglycerol O-acyltransferase 2)
- APOA4 (apolipoprotein A4)
- MGLL (monoglyceride lipase)
- APOA5 (apolipoprotein A5)
- CES1 (carboxylesterase 1)
- PNLIPRP1 (pancreatic lipase related protein 1)
- LIPG (lipase G, endothelial type)
- PLB1 (phospholipase B1)
- APOE (apolipoprotein E)
- LIPC (lipase C, hepatic type)
- LPL (lipoprotein lipase)
- DGAT1 (diacylglycerol O-acyltransferase 1)
- SLC27A1 (solute carrier family 27 member 1)
- CETP (cholesteryl ester transfer protein)
- CPT2 (carnitine palmitoyltransferase 2)

Set: TG(24:0/20:0/20:2n6)
Link: http://www.hmdb.ca/metabolites/HMDB47112
